Disease: UV-sensitive syndrome
Species: Mus musculus
Database: Alliance of Genome Resources disease annotations
Description: A skin disease characterized by photosensitivity and liver spots (solar lentigines).
Identifier: DOID:0060240
Parent terms: is a autosomal recessive disease; is a syndrome; is a photosensitivity disease
Evidence codes: IEA electronic annotation

Associated genes (3):
- Uvssa (UV stimulated scaffold protein A): implicated via orthology, IEA based on UVSSA (Hsa)
- Ercc8 (excision repaiross-complementing rodent repair deficiency, complementation group 8): implicated via orthology, IEA based on ERCC8 (Hsa)
- Ercc6 (excision repair cross-complementing rodent repair deficiency, complementation group 6): implicated via orthology, IEA based on ERCC6 (Hsa)
